# neuromast regeneration

Organism: Danio rerio
Source: Gene Ontology annotations
Aspect: biological process
Evidence codes: IMP mutant phenotype

The regrowth of a neuromast following its loss or destruction.

Genes annotated directly (3):
- ddx20 (DEAD-box helicase 20): acts upstream of or within, IMP PMID:32218991
- gemin5 (gem nuclear organelle associated protein 5): acts upstream of or within, IMP PMID:32218991
- smn1 (survival of motor neuron 1, telomeric): acts upstream of or within, IMP PMID:32218991

Further genes annotated to more specific terms (3):
- gmds (GDP-mannose 4,6-dehydratase)
- ybx1 (Y box binding protein 1)
- pho (phoenix)

Identifier: GO:0070657
Parent terms: is a mechanosensory epithelium regeneration
Child terms with annotated genes: neuromast hair cell differentiation involved in neuromast regeneration (3)
